# IgA B cell receptor complex

Organism: Homo sapiens
Source: Enrichr library Jensen COMPARTMENTS
Set type: proteins located in a subcellular compartment
Resource: http://compartments.jensenlab.org/

Genes (46):
EDAR CCL21 MLN EPX DDX41 TNFSF13 JCHAIN LTA CD38 CXCL12 CD5 CXCR3 CD19 IL4 LGALS3BP SMAD4 IL10 NTAN1 CD8A CD72 IL5 CD40LG ACKR2 CD79B GBA1
RNASE3 MIGA1 IL2 SUMO2 CD79A CD4 MADCAM1 CCL19 AICDA STX1B C1GALT1C1 CCL25 TNFSF15 SMAD3 GYPC ERVW-1 PIAS4 IL6R THY1 TGFB1 MMUT
